# MYO3B (myosin IIIB)

Organism: Homo sapiens
Source: KEA3, prePPI library
Content: binding partners predicted by PrePPI

Interacting proteins (199):
FGFR4, DZANK1, CHUK, IMPG2, EPHA1, MAPK11, GUCY2D, FRK, KALRN, HIPK4, OBSCN, PDE6H, CAMKK1, FANK1, ASB15, TESK1, POTEI, NEK8, KSR2, TRPA1, CDKL3, PIK3R4, SOWAHD, TGFBR1, MAPK15,
DAPK3, GSK3A, MARK4, DYRK1A, ASB14, GNAT2, JAK3, PRKAR2B, ANKRD50, PRKD2, CAMK1G, PRKCG, ANKRD55, GNAT1, KSR1, SPEG, CIT, CAMKV, ANKS3, PRKCB, TRPV5, BRSK2, ANKRD52, RGS16, ANKRD33,
ROCK1, TBCK, CSNK1E, PLK5, NFKBIZ, SIK1, ESPNL, ANKRD37, GRK7, CASKIN1, PAK4, ESR2, PPP1R27, EPHA10, MYO3A, CDK16, MAPK12, PRKAR2A, TBL1X, ANKRD44, CNGB3, EHMT2, BCORL1, WNK3, SCYL2,
CDC42BPA, DGKZ, YWHAQ, TSSK2, CDK15, PRKACB, AURKC, MAPK4, DDR2, ANK2, CAMK2A, PRKCZ, TANC1, EHMT1, CDK12, AURKA, MERTK, MAP3K8, USH1G, PCDH15, SGK2, MAST2, BRSK1, GRK5, ESPN,
ANKRD24, MAP4K3, BBS2, YWHAZ, TNNI3K, EML2, GRB2, LIMK1, CDK1, MAP3K20, SGK3, GNAZ, NRK, STK17A, GLRA1, MAP4K5, DUSP10, MAP3K10, ANK3, DAPK1, PRKACA, PSKH1, STK32C, PRKACG, ATP6V1B1,
CACNA2D4, PHKG1, CCND3, PRKCE, TANC2, ANKS4B, NUAK2, ANKK1, STK31, STK35, GSK3B, CAMKK2, SBK2, TTBK1, PRKD1, NLK, MYC, PRKCA, POTEJ, RPS6KA5, PRKG2, DAPK2, IKBKE, PSKH2, CHEK1,
STK32B, DYRK1B, MAP3K15, PRKAR1B, CDK5R1, HIPK1, CDKL1, MYO15A, MYO7A, GUCA1C, ANKDD1B, KCNV2, CDK2, NOTCH2, CLPB, CCNB1, GUCY2F, ANKRD34B, MAP4K2, CALML3, ASB4, ASPG, TNKS, CAMK2G, MAPKAPK2,
MAK, PAK6, MAP3K13, MAST1, TEX14, ASB18, ABTB2, EGFR, ANKRD13B, DYRK2, MOS, CLK1, MAPK3, GRK1, CSNK1G1, TRIO, MYLK, ANKEF1, PRKAA1, CSNK2A1, CHRNB2, DCLK3, ASB1, HSP90AA1
